Organism: Rattus norvegicus
Source: Alliance of Genome Resources disease annotations
Evidence codes: IEA electronic annotation

Associated genes (2):
- Smn1 (survival of motor neuron 1, telomeric): implicated via orthology, IEA based on SMN1 (Hsa), Smn1 (Mmu)
- Vps54 (VPS54 subunit of GARP complex): implicated via orthology, IEA based on Vps54 (Mmu)

Disease: Werdnig-Hoffmann disease
A childhood spinal muscular atrophy that is a severe form and is characterized by muscle weakness onset from birth to six months of age, the inability to sit unassisted and that has material basis in a mutation or deletion in the telomeric copy of the SMN gene, known as SMN1, on chromosome 5q13.
Identifier: DOID:13137
Synonyms: acute spinal muscular atrophy; hereditary motor neuropathy proximal type I; HMN (hereditary motor neuropathy) proximal type I; infantile muscular atrophy; infantile spinal muscular atrophy; progressive muscular atrophy of infancy
Parent terms: is a childhood spinal muscular atrophy
